serine/threonine protein kinase complex
Homo sapiens, Enrichr library Jensen COMPARTMENTS

Set type: proteins located in a subcellular compartment
Resource: http://compartments.jensenlab.org/

Genes (66):
ACVR1 ACVR1B ACVR1C AKAP4 ATG13 BCCIP CAB39 CCNA1 CCNA2 CCNC CCND1 CCND2 CCND3 CCNE1 CCNE2 CCNH CCNK CCNL1 CCNL2 CCNQ CCNT1 CCNT2 CCNY CDK12 CDK13
CDK14 CDK2 CDK4 CDK6 CDK7 CDK9 CDKN1A CDKN2D CHUK CKS1B CKS1BP7 CKS2 ENG ERC1 ERCC2 ERCC3 ERN1 GTF2H2 GTF2H3 GTF2H4 IKBKB IKBKG MMS19 MNAT1 PHKA1
PHKA2 PHKB PHKG1 PHKG2 PRKACA PRKACB PRKAR1A PRKAR1B PRKAR2A PRKAR2B PYCARD PYDC1 RB1CC1 TGFBR1 TGFBR2 ULK1
